Central memory T cell, Liver, Hepatocellular Cancer
Homo sapiens, CellMarker 2.0

Cell Ontology: CL:0000813
Papers: A Machine Learning Approach Yields a Multiparameter Prognostic Marker in Liver Cancer. Cancer immunology research 2021 (PMID 33431375)
Tissue: Liver
Condition: Hepatocellular Cancer

Marker genes (1):
- CCR7 (C-C motif chemokine receptor 7): experiment (PMID 33431375)
